Organism: Mus musculus
Source: Mouse Genome Informatics, Mammalian Phenotype annotations of single-gene genotypes

Genes whose perturbation gives this phenotype (491):
- 2610008E11Rik: 2610008E11Rik<em1(IMPC)Mbp>/2610008E11Rik<em1(IMPC)Mbp>
- 2610028H24Rik: 2610028H24Rik<em1(IMPC)Mbp>/2610028H24Rik<em1(IMPC)Mbp>
- a: a<em1(IMPC)Mbp>/a<em1(IMPC)Mbp>
- Abcd1: Abcd1<tm1a(EUCOMM)Wtsi>/Y
- Abcg8: Abcg8<tm1b(KOMP)Wtsi>/Abcg8<tm1b(KOMP)Wtsi>
- Abhd11: Abhd11<tm1Esco>/Abhd11<tm1Esco> PMID:32579589
- Abl1: Abl1<m1>/Abl1<m1> PMID:2065353
- Acox3: Acox3<em1(IMPC)J>/Acox3<em1(IMPC)J>
- Acoxl: Acoxl<em1(IMPC)Mbp>/Acoxl<em1(IMPC)Mbp>
- act: act/act
- Actg2: Actg2<em1(IMPC)J>/Actg2<em1(IMPC)J>
- Adam17: Adam17<woe>/Adam17<woe> PMID:20194968
- Adamts12: Adamts12<em1(IMPC)Mbp>/Adamts12<em1(IMPC)Mbp>
- Adamts14: Adamts14<em1(IMPC)J>/Adamts14<em1(IMPC)J>
- Adamts18: Adamts18<tm1.1(KOMP)Vlcg>/Adamts18<tm1.1(KOMP)Vlcg>
- Adamts6: Adamts6<em1(IMPC)Mbp>/Adamts6<+>
- Adamtsl4: Adamtsl4<em1(IMPC)J>/Adamtsl4<em1(IMPC)J>
- Adgrl4: Adgrl4<em1(IMPC)Mbp>/Adgrl4<em1(IMPC)Mbp>
- Aff1: Aff1<Rob>/Aff1<+> PMID:12629167
- Agap1: Agap1<tm1a(EUCOMM)Wtsi>/Agap1<tm1a(EUCOMM)Wtsi>
- Agl: Agl<tm1b(EUCOMM)Wtsi>/Agl<tm1b(EUCOMM)Wtsi>
- Agps: Agps<bs2>/Agps<bs2> PMID:16332269
- Akap13: Akap13<em1(IMPC)Mbp>/Akap13<em1(IMPC)Mbp>
- Alas1: Alas1<em1(IMPC)Mbp>/Alas1<+>
- Aldh1l1: Aldh1l1<tm1b(KOMP)Wtsi>/Aldh1l1<tm1b(KOMP)Wtsi>
- Alm: Alm/Alm<+> PMID:7035547
- Alx4: Alx4<Lst-2J>/Alx4<Lst-2J> PMID:25673119
- Angptl1: Angptl1<tm4b(KOMP)Wtsi>/Angptl1<tm4b(KOMP)Wtsi>
- Ap1g1: Ap1g1<tm1b(EUCOMM)Hmgu>/Ap1g1<+>
- Ap3b1: Ap3b1<pe-rim2>/Ap3b1<pe-rim2> PMID:9434937
- Apcdd1 (adenomatosis polyposis coli down-regulated 1): Apcdd1<em1(IMPC)Mbp>/Apcdd1<em1(IMPC)Mbp>
- Apo: Apo/Apo<+> PMID:3209064
- Apoca: Apoca/Apoca<+> PMID:7035547
- Aptx: Aptx<tm1b(EUCOMM)Hmgu>/Aptx<tm1b(EUCOMM)Hmgu>
- Arap3: Arap3<em1(IMPC)J>/Arap3<em1(IMPC)J>
- Arf3: Arf3<tm1b(EUCOMM)Hmgu>/Arf3<tm1b(EUCOMM)Hmgu>
- Arhgap8: Arhgap8<em1(IMPC)J>/Arhgap8<em1(IMPC)J>
- Arih1: ari/ari PMID:21769484
- Arv1 (ARV1 homolog, fatty acid homeostasis modulator): Arv1<em1(IMPC)J>/Arv1<em1(IMPC)J>
- Arvcf: Arvcf<tm1a(EUCOMM)Wtsi>/Arvcf<tm1a(EUCOMM)Wtsi>; Arvcf<tm1e(EUCOMM)Wtsi>/Arvcf<tm1e(EUCOMM)Wtsi>
- Atg14: Atg14<em1(IMPC)Mbp>/Atg14<+>
- Atg4b: Atg4b<tm1b(EUCOMM)Hmgu>/Atg4b<tm1b(EUCOMM)Hmgu>
- Atn1: Atn1<tm1b(EUCOMM)Wtsi>/Atn1<tm1b(EUCOMM)Wtsi>
- Atp1b1: Atp1b1<em1(IMPC)Mbp>/Atp1b1<+>
- Atraid: Atraid<Gt(OST23679)Lex>/Atraid<Gt(OST23679)Lex>; Atraid<Gt(OST23679)Lex>/Atraid<+>
- Baat: Baat<em1(IMPC)Mbp>/Baat<em1(IMPC)Mbp>
- Bag5: Bag5<em1(IMPC)Mbp>/Bag5<em1(IMPC)Mbp>
- Bcar3: Bcar3<tm1Lern>/Bcar3<tm1Lern> PMID:19365570; Bcar3<em1(IMPC)Mbp>/Bcar3<em1(IMPC)Mbp>
- Bcorl1: Bcorl1<em1(IMPC)Tcp>/Y; Bcorl1<em1(IMPC)Tcp>/Bcorl1<em1(IMPC)Tcp>
- Bex3: Bex3<em1(IMPC)Mbp>/Y; Bex3<em1(IMPC)Mbp>/Bex3<em1(IMPC)Mbp>
- Bfsp1: Bfsp1<tm1Pgf>/Bfsp1<tm1Pgf> PMID:14638724; Bfsp1<tm1Pgf>/Bfsp1<+> PMID:14638724
- Bfsp2: Bfsp2<tm1Pgf>/Bfsp2<tm1Pgf> PMID:12454043
- bh: bh/bh PMID:14073604
- Bin3: Bin3<tm1Gcp>/Bin3<tm1Gcp> PMID:18339847
- Bld: Bld/Bld<+> PMID:5656921
- Bltp1: Bltp1<tm1b(EUCOMM)Hmgu>/Bltp1<+>
- Bmal1: Bmal1<tm1Bra>/Bmal1<tm1Bra> PMID:16847346
- Bmp4: Bmp4<tm1Blh>/Bmp4<+> PMID:11722794
- Bmpr1b (bone morphogenetic protein receptor, type 1B): Bmpr1b<em1(IMPC)Mbp>/Bmpr1b<em1(IMPC)Mbp>
- Bms1: Bms1<tm1b(EUCOMM)Hmgu>/Bms1<+>
- Braf: Braf<tm1Bbd>/Braf<+> PMID:21383153
- Brd4: Brd4<Gt(pGT1.8TM)ST132Nimr>/Brd4<+> PMID:11997514
- Brip1: Brip1<em1(IMPC)J>/Brip1<em1(IMPC)J>
- Bub1b: Bub1b<tm1Jvd>/Bub1b<tm1Jvd> PMID:15208629; Bub1b<tm2.1Jvd>/Bub1b<+> PMID:23300461; Bub1b<tm1Jvd>/Bub1b<tm3.1Jvd> PMID:31738183; 1 more
- Bzw1: Bzw1<em1(IMPC)J>/Bzw1<em1(IMPC)J>
- cac: cac/cac PMID:14073604
- Cacna2d2: Cacna2d2<em1(IMPC)Mbp>/Cacna2d2<+>
- Calcoco1: Calcoco1<em1(IMPC)H>/Calcoco1<em1(IMPC)H>
- Camsap3: Camsap3<tm1a(EUCOMM)Wtsi>/Camsap3<tm1a(EUCOMM)Wtsi>
- Cap2 (cyclase associated actin cytoskeleton regulatory protein 2): Cap2<tm1a(EUCOMM)Wtsi>/Cap2<+>
- Capn12: Capn12<tm1b(EUCOMM)Hmgu>/Capn12<tm1b(EUCOMM)Hmgu>
- Capn15: Capn15<tm2d(EUCOMM)Hmgu>/Capn15<tm2d(EUCOMM)Hmgu> PMID:32885237
- Capza1 (capping actin protein of muscle Z-line subunit alpha 1): Capza1<em1(IMPC)Tcp>/Capza1<em1(IMPC)Tcp>
- Cartpt: Cartpt<em1(IMPC)Mbp>/Cartpt<em1(IMPC)Mbp>
- Casp2 (caspase 2): Casp2<em1(IMPC)Mbp>/Casp2<em1(IMPC)Mbp>
- Casp3: Casp3<tm1Flv>/Casp3<tm1Flv> PMID:15994297
- Casr: Casr<Nuf>/Casr<Nuf> PMID:15347804; Casr<Nuf>/Casr<+> PMID:15347804
- Cat2: Cat2<no2>/Cat2<+> PMID:2072972
- Cat3: Cat3<vl>/Cat3<+> PMID:3209064; Cat3<vao>/Cat3<+> PMID:3209064
- Cat4: Cat4<Apcat1-2>/Cat4<+> PMID:3209064
- Cat6: Cat6<1R>/Cat6<1R>; Cat6<1R>/Cat6<+>
- Cbr2: Cbr2<tm1b(EUCOMM)Hmgu>/Cbr2<tm1b(EUCOMM)Hmgu>
- Ccdc146: Ccdc146<em1(IMPC)J>/Ccdc146<em1(IMPC)J>
- Ccdc25: Ccdc25<em1(IMPC)Mbp>/Ccdc25<+>
- Ccdc59: Ccdc59<em1(IMPC)J>/Ccdc59<+>
- Ccn3: Ccn3<tm1Cabo>/Ccn3<+> PMID:18289368; Ccn3<tm1Cabo>/Ccn3<tm1Cabo> PMID:18289368
- Ccw: Ccw/Ccw<+> PMID:8812411
- Cd36 (CD36 molecule): Cd36<em1(IMPC)Mbp>/Cd36<em1(IMPC)Mbp>
- Cd7: Cd7<tm1b(KOMP)Wtsi>/Cd7<tm1b(KOMP)Wtsi>
- Cdc14a: Cdc14a<tm1e.1(EUCOMM)Hmgu>/Cdc14a<+>
- Cdc14b: Cdc14b<tm1.2Pzg>/Cdc14b<tm1.2Pzg> PMID:21262768
- Cdc37l1: Cdc37l1<em1(IMPC)J>/Cdc37l1<em1(IMPC)J>
- Cdh7: Cdh7<em1(IMPC)J>/Cdh7<em1(IMPC)J>
- Cdk2ap2: Cdk2ap2<em1(IMPC)J>/Cdk2ap2<em1(IMPC)J>
- Cdk5rap3: Cdk5rap3<tm1b(EUCOMM)Hmgu>/Cdk5rap3<+>
- Cdkl4: Cdkl4<tm1.1(KOMP)Vlcg>/Cdkl4<tm1.1(KOMP)Vlcg>
- Cdkn1c: Cdkn1c<tm1Kat>/Cdkn1c<+> PMID:19276117
- Cdkn2a: Cdkn2a<tm1Rdp>/Cdkn2a<tm1Rdp> PMID:16620915; Cdkn2a<tm1a(EUCOMM)Wtsi>/Cdkn2a<tm1a(EUCOMM)Wtsi>
- Celsr1 (cadherin, EGF LAG seven-pass G-type receptor 1): Celsr1<em1(IMPC)Mbp>/Celsr1<+>
- Cenpe: Cenpe<tm1b(EUCOMM)Hmgu>/Cenpe<+>
- Cep135: Cep135<em1(IMPC)J>/Cep135<+>
- Cep43: Cep43<tm1b(EUCOMM)Hmgu>/Cep43<+>
- Cerkl: Cerkl<em1Gmar>/Cerkl<tm1.1Geno> PMID:32658961
- Cfap206: Cfap206<em1(IMPC)Mbp>/Cfap206<+>
- Cgct: Cgct/Cgct<+> PMID:5075900
- Chchd2: Chchd2<em1(IMPC)Mbp>/Chchd2<em1(IMPC)Mbp>
- Chd7: Chd7<tm2a(EUCOMM)Wtsi>/Chd7<+> PMID:36232804
- Chordc1 (cysteine and histidine rich domain containing 1): Chordc1<em1(IMPC)Mbp>/Chordc1<+>
- Chsy1: Chsy1<em1(IMPC)Mbp>/Chsy1<em1(IMPC)Mbp>
- Cib3: Cib3<em1(IMPC)H>/Cib3<em1(IMPC)H>
- Clca2: Clca2<em1(IMPC)Mbp>/Clca2<em1(IMPC)Mbp>
- Cln8: Cln8<em1(IMPC)Mbp>/Cln8<em1(IMPC)Mbp>
- Clptm1l: Clptm1l<em1(IMPC)J>/Clptm1l<em1(IMPC)J>
- Coc: Coc/Coc PMID:3209064; Coc/Coc<+> PMID:3209064
- Col16a1: Col16a1<em1(IMPC)J>/Col16a1<em1(IMPC)J>
- Col4a1 (collagen, type IV, alpha 1): Col4a1<Bru>/Col4a1<+>; Col4a1<D456>/Col4a1<+> PMID:17179069; Col4a1<F247>/Col4a1<+> PMID:17179069
- Col4a2: Col4a2<ENU415>/Col4a2<+> PMID:17179069
- Col4a4: Col4a4<em1(IMPC)H>/Col4a4<em1(IMPC)H>
- Cpox: Cpox<nct>/Cpox<nct> PMID:4853271; Cpox<nct>/Cpox<nct> PMID:23631845
- Cpsf7: Cpsf7<em1(IMPC)J>/Cpsf7<em1(IMPC)J>
- Creb3l2: Creb3l2<em1(IMPC)Ccpcz>/Creb3l2<+>
- Crmp1: Crmp1<em1(IMPC)Mbp>/Crmp1<em1(IMPC)Mbp>
- Cryaa (crystallin, alpha A): Cryaa<lop18>/Cryaa<lop18> PMID:8812430; Cryaa<tm1Wawr>/Cryaa<tm1Wawr> PMID:9023351; Cryaa<Aey7>/Cryaa<Aey7> PMID:11687536; 7 more
- Cryab: Cryab<tm1.1Ady>/Cryab<tm1.1Ady> PMID:21445271; Cryab<tm1.1Ady>/Cryab<+> PMID:21445271; Cryab<tm1.1Ady>/Cryab<tm1.1Ady> PMID:23872361
- Crybb2: Crybb2<Aey2>/Crybb2<+> PMID:11381063; Crybb2<0377>/Crybb2<+> PMID:18385073; Crybb2<0377>/Crybb2<0377> PMID:18385073; 2 more
- Crygc: Crygc<Chl3>/Crygc<+> PMID:11773036; Crygc<Chl3>/Crygc<Chl3> PMID:11773036; Crygc<MNU8>/Crygc<MNU8> PMID:15037589; 5 more
- Crygd: Crygd<Lop12>/Crygd<+> PMID:10704279; Crygd<K10>/Crygd<K10> PMID:15037589; Crygd<K10>/Crygd<+> PMID:15037589; 5 more
- Cryge: Cryge<ns>/Cryge<ns> PMID:1511869; Cryge<ns>/Cryge<+> PMID:1511869; Cryge<Aey1>/Cryge<Aey1> PMID:10932192; 15 more
- Crygf: Crygf<Rop>/Crygf<Rop> PMID:3352637; Crygf<Rop>/Crygf<+> PMID:3352637
- Crygs: Crygs<rncat>/Crygs<rncat> PMID:12079281; Crygs<Opj>/Crygs<+> PMID:11121426
- Cstf3: Cstf3<tm2b(EUCOMM)Hmgu>/Cstf3<+>
- Cthrc1: Cthrc1<em1(IMPC)Mbp>/Cthrc1<em1(IMPC)Mbp>
- Ctnnb1: Ctnnb1<Bfc>/Ctnnb1<+> PMID:21228006
- Cxcr4: Cxcr4<em1(IMPC)Mbp>/Cxcr4<+>
- Cyb561a3: Cyb561a3<tm2b(EUCOMM)Hmgu>/Cyb561a3<tm2b(EUCOMM)Hmgu>
- Cyb5r3: Cyb5r3<tm1b(KOMP)Wtsi>/Cyb5r3<+>
- Cyba: Cyba<tm1a(EUCOMM)Wtsi>/Cyba<tm1a(EUCOMM)Wtsi>
- Cyp4f14: Cyp4f14<tm1b(EUCOMM)Hmgu>/Cyp4f14<tm1b(EUCOMM)Hmgu>
- Cyp7a1: Cyp7a1<tm1b(EUCOMM)Wtsi>/Cyp7a1<tm1b(EUCOMM)Wtsi>
- Dctn5: Dctn5<tm2a(KOMP)Wtsi>/Dctn5<+>
- Dhx15: Dhx15<em1(IMPC)Tcp>/Dhx15<+>
- Disc1: Disc1<em1(IMPC)Mbp>/Disc1<em1(IMPC)Mbp>
- Dnase1l2: Dnase1l2<tm1.1(KOMP)Wtsi>/Dnase1l2<tm1.1(KOMP)Wtsi>
- Dnase1l3: Dnase1l3<em1(IMPC)Mbp>/Dnase1l3<em1(IMPC)Mbp>
- Dnase2b: Dnase2b<tm1Osa>/Dnase2b<tm1Osa> PMID:12944971
- Dock5: Dock5<rlc>/Dock5<rlc> PMID:9093026
- Dsg1b: Dsg1b<tm1a(KOMP)Wtsi>/Dsg1b<tm1a(KOMP)Wtsi>
- Dstn: Dstn<corn1>/Dstn<corn1> PMID:8603845
- ec: ec/ec PMID:13969965
- Edar: Edar<Tg(OVE1B)Ove>/Edar<Tg(OVE1B)Ove> PMID:2622338; Edar<Tg(OVE1A)Ove>/Edar<Tg(OVE1A)Ove> PMID:2622338
- Ednra: Ednra<tm1b(EUCOMM)Hmgu>/Ednra<+>
- Eef1akmt2: Eef1akmt2<tm1b(EUCOMM)Wtsi>/Eef1akmt2<tm1b(EUCOMM)Wtsi>
- Eef1d: Eef1d<em1(IMPC)Mbp>/Eef1d<+>
- Efna5: Efna5<tm1b(EUCOMM)Wtsi>/Efna5<tm1b(EUCOMM)Wtsi>
- Egfr: Egfr<wa2>/Egfr<wa2>
- Eid2: Eid2<em1(IMPC)J>/Eid2<em1(IMPC)J>
- Ell2: Ell2<tm1a(EUCOMM)Wtsi>/Ell2<tm1a(EUCOMM)Wtsi>; Ell2<tm1b(EUCOMM)Wtsi>/Ell2<tm1b(EUCOMM)Wtsi>
- Elovl5: Elovl5<em1(IMPC)Tcp>/Elovl5<em1(IMPC)Tcp>
- Em: Em/? PMID:12123642
- Enc: Enc/Enc<+>
- eob: eob/eob PMID:3149245
- Epc2: Epc2<tm1b(EUCOMM)Wtsi>/Epc2<+>
- Epha2: Epha2<Gt(ROSABetageo)CN3Yiw>/Epha2<Gt(ROSABetageo)CN3Yiw> PMID:19649315
- Eppin (epididymal peptidase inhibitor): Eppin<em1(IMPC)Mbp>/Eppin<em1(IMPC)Mbp>
- Fa2h: Fa2h<em1(IMPC)Mbp>/Fa2h<em1(IMPC)Mbp>
- Fabp3: Fabp3<tm1a(EUCOMM)Wtsi>/Fabp3<+>
- Fah: Fah<em1(IMPC)Mbp>/Fah<+>
- Faim2: Faim2<em1(IMPC)Ccpcz>/Faim2<em1(IMPC)Ccpcz>
- Fam135a: Fam135a<em1(IMPC)Tcp>/Fam135a<em1(IMPC)Tcp>
- Fam162a: Fam162a<tm1b(EUCOMM)Hmgu>/Fam162a<tm1b(EUCOMM)Hmgu>
- Fam216a: Fam216a<tm1b(EUCOMM)Hmgu>/Fam216a<tm1b(EUCOMM)Hmgu>
- Fbrs: Fbrs<em1(IMPC)J>/Fbrs<+>
- Fbxo5: Fbxo5<em1(IMPC)Mbp>/Fbxo5<+>
- Fgf9: Fgf9<Aca12>/Fgf9<Aca12> PMID:21858205; Fgf9<tm1b(KOMP)Wtsi>/Fgf9<+>
- Fgfr1op2: Fgfr1op2<em1(IMPC)Mbp>/Fgfr1op2<+>
- Fkbp4: Fkbp4<em1(IMPC)Mbp>/Fkbp4<em1(IMPC)Mbp>
- Foxc1: Foxc1<tm1Blh>/Foxc1<+> PMID:10767326; Foxc1<ch>/Foxc1<+> PMID:10767326
- Foxc2: Foxc2<tm1Miu>/Foxc2<+> PMID:12719382
- Foxe3: Foxe3<dyl>/Foxe3<dyl> PMID:10652278; Foxe3<tm1Pca>/Foxe3<tm1Pca> PMID:17064680; Foxe3<dyl>/Foxe3<tm1Pca> PMID:17064680
- Frmd6: Frmd6<em1(IMPC)H>/Frmd6<em1(IMPC)H>
- Fyb1: Fyb1<tm1b(EUCOMM)Hmgu>/Fyb1<tm1b(EUCOMM)Hmgu>
- Fyco1: Fyco1<em1(IMPC)J>/Fyco1<em1(IMPC)J>; Fyco1<tm1.2Arte>/Fyco1<tm1.2Arte> PMID:35343376
- Galk2: Galk2<tm1b(EUCOMM)Hmgu>/Galk2<tm1b(EUCOMM)Hmgu>
- Galnt13: Galnt13<em1(IMPC)Mbp>/Galnt13<em1(IMPC)Mbp>
- Gapdh: Gapdh<em1(IMPC)Mbp>/Gapdh<+>
- Gbf1 (golgi-specific brefeldin A-resistance factor 1): Gbf1<em1Xzha>/Gbf1<+> PMID:39110251
- Gdi2: Gdi2<tm1b(EUCOMM)Hmgu>/Gdi2<+>
- Ggps1: Ggps1<tm1b(EUCOMM)Wtsi>/Ggps1<+>
- Ggt1: Ggt1<tm1Zuk>/Ggt1<tm1Zuk> PMID:11095909; Ggt1<dwg>/Ggt1<dwg>; Ggt1<enu1>/Ggt1<enu1> PMID:9139708
- Gja1: Gja1<tm2(Gjb1)Kwi>/Gja1<tm2(Gjb1)Kwi> PMID:10996788
- Gja3: Gja3<tm1.1Vmb>/Gja3<tm1.1Vmb> PMID:25103261; Gja3<tm1.1Vmb>/Gja3<+> PMID:25103261
- Gja8: Gja8<tm1Paul>/Gja8<tm1Paul> PMID:9813099; Gja8<dcm>/Gja8<dcm> PMID:15253273; Gja8<Lop10>/Gja8<Lop10> PMID:11875045; 7 more
- Gmnn: Gmnn<tm1a(KOMP)Wtsi>/Gmnn<+>
- Gna15: Gna15<em1(IMPC)Mbp>/Gna15<em1(IMPC)Mbp>
- Gne: Gne<em1(IMPC)Mbp>/Gne<+>
- Gng12: Gng12<em1(IMPC)Tcp>/Gng12<em1(IMPC)Tcp>
- Gnpat: Gnpat<tm1Just>/Gnpat<tm1Just> PMID:12874108
- Gnptab: Gnptab<em1(IMPC)Mbp>/Gnptab<+>
- Gnptg: Gnptg<em1(IMPC)Mbp>/Gnptg<em1(IMPC)Mbp>
- Golga1: Golga1<awag>/Golga1<awag>
- Got2: Got2<em1(IMPC)Mbp>/Got2<+>
- Gpr161: Gpr161<vl>/Gpr161<vl>
- Gpsm2: Gpsm2<tm1b(EUCOMM)Wtsi>/Gpsm2<+>
- Gpx1: Gpx1<tm1Ysh>/Gpx1<tm1Ysh> PMID:18760274
- Greb1l: Greb1l<em1(IMPC)J>/Greb1l<+>
- Grik3: Grik3<em1(IMPC)Mbp>/Grik3<em1(IMPC)Mbp>
- Grik5: Grik5<em1(IMPC)Mbp>/Grik5<em1(IMPC)Mbp>
- Grip1: Grip1<eb>/Grip1<eb> PMID:10974668
- Grm6: Grm6<tm1b(EUCOMM)Wtsi>/Grm6<tm1b(EUCOMM)Wtsi>
- Gulo: Gulo<sfx-2J>/Gulo<sfx-2J>
- Gzf1: Gzf1<em1(IMPC)Tcp>/Gzf1<+>
- Hacd3: Hacd3<em1(IMPC)Mbp>/Hacd3<em1(IMPC)Mbp>
- Hagh: Hagh<em1(IMPC)Tcp>/Hagh<em1(IMPC)Tcp>
- Herc1: Herc1<em2(IMPC)Wtsi>/Herc1<em2(IMPC)Wtsi>
- Hip1: Hip1<tm4Tsr>/Hip1<+> PMID:19647224
- Hmcn1: Hmcn1<em1(IMPC)J>/Hmcn1<em1(IMPC)J>
- Hnf4a: Hnf4a<tm1b(EUCOMM)Hmgu>/Hnf4a<+>
- Hpdl: Hpdl<em1(IMPC)Mbp>/Hpdl<+>
- Hpse2: Hpse2<em1(IMPC)J>/Hpse2<+>
- Hs2st1: Hs2st1<Gt(pGT1.8TM)ST125Nimr>/Hs2st1<Gt(pGT1.8TM)ST125Nimr> PMID:9637690
- Hsd17b4: Hsd17b4<tm1Baes>/Hsd17b4<tm1Baes> PMID:10748062; Hsd17b4<em1(IMPC)Tcp>/Hsd17b4<em1(IMPC)Tcp>
- Hsf4: Hsf4<ldis1>/Hsf4<ldis1> PMID:15343150; Hsf4<tm1Anak>/Hsf4<tm1Anak> PMID:15483628; Hsf4<tm1Miv>/Hsf4<tm1Miv> PMID:15593327; 2 more
- Hyal6 (hyaluronoglucosaminidase 6): Hyal6<em1(IMPC)H>/Hyal6<em1(IMPC)H>
- Iac: Iac/Iac<+> PMID:3209064
- Idc: Idc/Idc<+> PMID:7035547
- Ifngr1: Ifngr1<em1(IMPC)Mbp>/Ifngr1<em1(IMPC)Mbp>
- Il1a: Il1a<tm1b(EUCOMM)Wtsi>/Il1a<tm1b(EUCOMM)Wtsi>
- Il1r1: Il1r1<em1(IMPC)Ccpcz>/Il1r1<em1(IMPC)Ccpcz>
- Il25: Il25<em1(IMPC)Mbp>/Il25<em1(IMPC)Mbp>
- Il36rn (interleukin 36 receptor antagonist): Il36rn<em1(IMPC)Mbp>/Il36rn<em1(IMPC)Mbp>
- Il9: Il9<em1(IMPC)Mbp>/Il9<em1(IMPC)Mbp>
- Il9r (interleukin 9 receptor): Il9r<em1(IMPC)Mbp>/Il9r<em1(IMPC)Mbp>
- Ints15: Ints15<em1Takas>/Ints15<em1Takas> PMID:36851842; Ints15<em2Takas>/Ints15<+> PMID:36851842
- Ipo8 (importin 8): Ipo8<tm1.1(KOMP)Vlcg>/Ipo8<tm1.1(KOMP)Vlcg>
- Jak3: Jak3<em1(IMPC)Mbp>/Jak3<+>
- jcat: jcat/jcat
- jrc: jrc/jrc PMID:11474208
- Kat8: Kat8<em1(IMPC)Mbp>/Kat8<+>
- Katnal1 (katanin p60 subunit A-like 1): Katnal1<em1(IMPC)Tcp>/Katnal1<+>
- Katnip: Katnip<em1(IMPC)Mbp>/Katnip<+>
- Kcng1: Kcng1<em1(IMPC)Tcp>/Kcng1<em1(IMPC)Tcp>
- Kctd1: Kctd1<em1(IMPC)J>/Kctd1<em1(IMPC)J>
- kec1: kec1/kec1 PMID:18823589
- Kif13a: Kif13a<em1(IMPC)Mbp>/Kif13a<em1(IMPC)Mbp>
- Kirrel1: Kirrel1<em1(IMPC)Mbp>/Kirrel1<+>
- Kynu: Kynu<em1(IMPC)J>/Kynu<em1(IMPC)J>
- Lcl: Lcl/Lcl PMID:11929848; Lcl/Lcl<+> PMID:11929848
- Lcp2: Lcp2<tm1b(KOMP)Wtsi>/Lcp2<+>
- lg: lg<St>/lg<St>
- Lgr4: Lgr4<Gt(LST020)Byg>/Lgr4<Gt(LST020)Byg> PMID:18424556
- Lim2: Lim2<To3>/Lim2<To3> PMID:9238094; Lim2<Aca47>/Lim2<Aca47> PMID:21617753
- Lins1: Lins1<em1(IMPC)J>/Lins1<+>
- Lmcd1: Lmcd1<em1(IMPC)J>/Lmcd1<em1(IMPC)J>
- Lpar1: Lpar1<tm1b(EUCOMM)Wtsi>/Lpar1<+>
- Lsm1: Lsm1<tm1b(EUCOMM)Hmgu>/Lsm1<tm1b(EUCOMM)Hmgu>
- Macrod1: Macrod1<em1(IMPC)Wtsi>/Macrod1<em1(IMPC)Wtsi>
- Maf: Maf<Ofl>/Maf<+> PMID:12620964; Maf<em1(IMPC)Mbp>/Maf<+>
- Mapk6: Mapk6<em1(IMPC)Mbp>/Mapk6<+>
- Mapt: Mapt<tm1(Mecp2)Jae>/Mapt<tm1(Mecp2)Jae> PMID:15069197
- Mast3: Mast3<tm1.1(KOMP)Wtsi>/Mast3<tm1.1(KOMP)Wtsi>
- Mau2: Mau2<tm1b(KOMP)Wtsi>/Mau2<+>
- Mbnl1: Mbnl1<tm1Sws>/Mbnl1<tm1Sws> PMID:14671308
- Mc5r: Mc5r<em1(IMPC)Mbp>/Mc5r<em1(IMPC)Mbp>
- Mcph1: Mcph1<tm1a(EUCOMM)Wtsi>/Mcph1<tm1a(EUCOMM)Wtsi> PMID:24652767
- Mcts1: Mcts1<em1(IMPC)Mbp>/Mcts1<em1(IMPC)Mbp>
- Mei4: Mei4<em1(IMPC)Mbp>/Mei4<em1(IMPC)Mbp>
- Meis1: Meis1<tm1b(EUCOMM)Hmgu>/Meis1<+>
- Mettl5: Mettl5<em1(IMPC)Hmgu>/Mettl5<em1(IMPC)Hmgu>
- Miga1: Miga1<tm1b(EUCOMM)Wtsi>/Miga1<tm1b(EUCOMM)Wtsi>
- Mip: Mip<Cat-Fr>/Mip<Cat-Fr> PMID:5786866; Mip<Cat-Lop>/Mip<Cat-Lop> PMID:7333462; Mip<Cat-Tohm>/Mip<+> PMID:12676560; 4 more
- Mipol1: Mipol1<tm1b(EUCOMM)Hmgu>/Mipol1<tm1b(EUCOMM)Hmgu>
- Mitf: Mitf<mi-ce>/Mitf<mi-ce> PMID:8776879
- Mlh1 (mutL homolog 1): Mlh1<tm1b(EUCOMM)Hmgu>/Mlh1<tm1b(EUCOMM)Hmgu>
- Mllt3: Mllt3<tm1b(EUCOMM)Hmgu>/Mllt3<+>
- Mmp2: Mmp2<em1(IMPC)Mbp>/Mmp2<em1(IMPC)Mbp>
- moct: moct/moct PMID:19942811
- Mon1a: Mon1a<em1(IMPC)J>/Mon1a<em1(IMPC)J>
- mpc96H: mpc96H/mpc96H PMID:27534441
- Mrpl18: Mrpl18<tm1.1(KOMP)Vlcg>/Mrpl18<+>
- Msh3: Msh3<em1(IMPC)Mbp>/Msh3<em1(IMPC)Mbp>
- Mtap: Mtap<em1(IMPC)Mbp>/Mtap<+>
- Mthfsl: Mthfsl<tm1b(EUCOMM)Hmgu>/Mthfsl<tm1b(EUCOMM)Hmgu>
- Myh9 (myosin, heavy polypeptide 9, non-muscle): Myh9<tm1.1Mjk>/Myh9<+> PMID:21908426; Myh9<tm7.1Rsad>/Myh9<+> PMID:21908426; Myh9<tm7.1Rsad>/Myh9<tm7.1Rsad> PMID:21908426
- Mylk4: Mylk4<em1(IMPC)J>/Mylk4<em1(IMPC)J>
- Myo10: Myo10<tm2(KOMP)Wtsi>/Myo10<tm2(KOMP)Wtsi>
- Myo15a: Myo15a<tm1a(EUCOMM)Wtsi>/Myo15a<tm1a(EUCOMM)Wtsi>
- Nat2: Nat2<tm1Esim>/Nat2<+> PMID:17487534
- Ncoa6: Ncoa6<tm3.1Jxu>/Ncoa6<tm3.1Jxu> PMID:20484573
- Ndfip2: Ndfip2<tm1b(EUCOMM)Hmgu>/Ndfip2<tm1b(EUCOMM)Hmgu>
- Ndrg1 (N-myc downstream regulated gene 1): Ndrg1<tm1Myta>/Ndrg1<tm1Myta> PMID:21303696; Ndrg1<str>/Ndrg1<str> PMID:21303696
- Ndufa8: Ndufa8<tm1b(EUCOMM)Hmgu>/Ndufa8<+>
- Ndufs1: Ndufs1<tm1b(EUCOMM)Hmgu>/Ndufs1<+>
- Ndufs4 (NADH:ubiquinone oxidoreductase core subunit S4): Ndufs4<tm1.1Rpa>/Ndufs4<tm1.1Rpa> PMID:18396137; Ndufs4<tm1.1Rpa>/Ndufs4<tm1.1Rpa> PMID:20534480
- Nell1: Nell1<em1(IMPC)Mbp>/Nell1<em1(IMPC)Mbp>
- Neurod2: Neurod2<em1(IMPC)Hmgu>/Neurod2<em1(IMPC)Hmgu>
- Nhs: Nhs<Xcat>/Y PMID:2272505; Nhs<Xcat>/Nhs<Xcat> PMID:2272505; Nhs<Xcat>/Nhs<+> PMID:2272505
- Nifk: Nifk<em1(IMPC)Mbp>/Nifk<+>
- nmf131: nmf131/nmf131
- Nol3: Nol3<em1(IMPC)Mbp>/Nol3<em1(IMPC)Mbp>
- Nosip: Nosip<em1(IMPC)Tcp>/Nosip<+>
- Nsdhl (NAD(P) dependent steroid dehydrogenase-like): Nsdhl<Bpa-1H>/Nsdhl<+> PMID:6682087
- Nsun2: Nsun2<tm1a(EUCOMM)Wtsi>/Nsun2<tm1a(EUCOMM)Wtsi> PMID:24652767
- Nt5c3 (5'-nucleotidase, cytosolic III): Nt5c3<em1(IMPC)Tcp>/Nt5c3<em1(IMPC)Tcp>
- Nt5e: Nt5e<em1(IMPC)Mbp>/Nt5e<em1(IMPC)Mbp>
- Nthl1: Nthl1<em1(IMPC)Mbp>/Nthl1<em1(IMPC)Mbp>
- Nubp1: Nubp1<m1Nisw>/Nubp1<m1Nisw> PMID:23028652
- Nuca: Nuca/Nuca<+> PMID:3209064
- Nup210: Nup210<em1(IMPC)Mbp>/Nup210<em1(IMPC)Mbp>
- Nutf2: Nutf2<tm1b(KOMP)Mbp>/Nutf2<+>
- Oat: Oat<rhg>/Oat<rhg>
- Ods: Ods<Tg(Dct-Tyr)1220Ove>/Ods<Tg(Dct-Tyr)1220Ove> PMID:11101852
- Oplah: Oplah<tm1b(KOMP)Wtsi>/Oplah<tm1b(KOMP)Wtsi>
- Oprl1: Oprl1<em1(IMPC)Mbp>/Oprl1<em1(IMPC)Mbp>
- Osbpl10: Osbpl10<em1(IMPC)J>/Osbpl10<em1(IMPC)J>
- Osbpl8: Osbpl8<em1(IMPC)Tcp>/Osbpl8<em1(IMPC)Tcp>
- P2rx7: P2rx7<tm1b(EUCOMM)Wtsi>/P2rx7<tm1b(EUCOMM)Wtsi>
- Pah: Pah<em1Skym>/Pah<em1Skym> PMID:33790381
- Pank4 (pantothenate kinase 4): Pank4<em1Nju>/Pank4<em1Nju> PMID:30585370
- Paqr5: Paqr5<em1(IMPC)Ccpcz>/Paqr5<em1(IMPC)Ccpcz>
- Pax6: Pax6<Sey-Dey>/Pax6<+> PMID:103464; Pax6<132-14Neu>/Pax6<+> PMID:7035547; Pax6<Mhdaaey18>/Pax6<+>; 6 more
- Pcbd1: Pcbd1<tm1Grc>/Pcbd1<tm1Grc> PMID:12011081
- Pcnt: Pcnt<em1(IMPC)Mbp>/Pcnt<+>
- Pcnx2: Pcnx2<em1(IMPC)J>/Pcnx2<em1(IMPC)J>
- Pdcd7: Pdcd7<em1(IMPC)Mbp>/Pdcd7<+>
- Pdhx: Pdhx<tm1b(EUCOMM)Hmgu>/Pdhx<+>
- Pdlim7: Pdlim7<em1(IMPC)Mbp>/Pdlim7<em1(IMPC)Mbp>
- Pdp2: Pdp2<em1(IMPC)J>/Pdp2<em1(IMPC)J>
- Pdss1: Pdss1<em1(IMPC)Mbp>/Pdss1<+>
- Pdss2: Pdss2<tm1b(EUCOMM)Hmgu>/Pdss2<+>
- Pex7: Pex7<tm1Rjaw>/Pex7<tm1Rjaw> PMID:12915479; Pex7<tm1Nbra>/Pex7<tm1Nbra> PMID:20060764
- Pfkm: Pfkm<em1(IMPC)Mbp>/Pfkm<+>
- Phkg1: Phkg1<tm1.1(KOMP)Vlcg>/Phkg1<tm1.1(KOMP)Vlcg>
- Pi16 (peptidase inhibitor 16): Pi16<em1(IMPC)Mbp>/Pi16<em1(IMPC)Mbp>
- Pitx2 (paired-like homeodomain transcription factor 2): Pitx2<tm1Sac>/Pitx2<+> PMID:10498698; Pitx2<tm2Sac>/Pitx2<+> PMID:10498698
- Pja1: Pja1<em1(IMPC)Mbp>/Pja1<em1(IMPC)Mbp>; Pja1<em1(IMPC)Mbp>/Y
- Pla2g10: Pla2g10<tm1b(EUCOMM)Hmgu>/Pla2g10<tm1b(EUCOMM)Hmgu>
- Plac8: Plac8<tm1b(EUCOMM)Hmgu>/Plac8<tm1b(EUCOMM)Hmgu>
- Plcb1: Plcb1<em1(IMPC)Mbp>/Plcb1<+>
- Plekha5: Plekha5<em1(IMPC)Tcp>/Plekha5<em1(IMPC)Tcp>
- Pllp (plasma membrane proteolipid): Pllp<tm1(KOMP)Vlcg>/Pllp<tm1(KOMP)Vlcg>
- Plxna4: Plxna4<em1(IMPC)Mbp>/Plxna4<em1(IMPC)Mbp>
- Polr1c: Polr1c<em1(IMPC)J>/Polr1c<+>
- Ppat: Ppat<em1(IMPC)Tcp>/Ppat<+>
- Ppfibp2: Ppfibp2<em1(IMPC)Tcp>/Ppfibp2<em1(IMPC)Tcp>
- Ppia: Ppia<em1(IMPC)Mbp>/Ppia<em1(IMPC)Mbp>
- Pramel13: Pramel13<em1(IMPC)Mbp>/Pramel13<em1(IMPC)Mbp>
- Prc1: Prc1<tm1b(EUCOMM)Hmgu>/Prc1<+>
- Prkab1: Prkab1<tm1b(KOMP)Wtsi>/Prkab1<+>
- Prmt3: Prmt3<tm1a(EUCOMM)Wtsi>/Prmt3<tm1a(EUCOMM)Wtsi> PMID:24652767
- Prmt9: Prmt9<em1(IMPC)J>/Prmt9<em1(IMPC)J>
- Prpf39: Prpf39<em1(IMPC)Tcp>/Prpf39<+>
- Prpf40a: Prpf40a<em1(IMPC)J>/Prpf40a<+>
- Prss8: Prss8<tm1b(EUCOMM)Hmgu>/Prss8<+>
- Ptpn18: Ptpn18<em1(IMPC)J>/Ptpn18<+>
- Ptprk: Ptprk<em1(IMPC)J>/Ptprk<em1(IMPC)J>
- Pudp: Pudp<tm1.1(KOMP)Vlcg>/Pudp<tm1.1(KOMP)Vlcg>
- Rab35: Rab35<tm1b(EUCOMM)Hmgu>/Rab35<+>
- Rab3gap2: Rab3gap2<tm1b(KOMP)Wtsi>/Rab3gap2<tm1b(KOMP)Wtsi>
- Raf1: Raf1<tm1b(EUCOMM)Wtsi>/Raf1<+>
- Rarb: Rarb<tm1Mma>/Rarb<tm1Mma> PMID:9240560; Rarb<em1(IMPC)Kmpc>/Rarb<em1(IMPC)Kmpc>
- Rb1 (RB transcriptional corepressor 1): Rb1<tm1Tyj>/Rb1<tm2Tyj> PMID:7925270
- Rbm10: Rbm10<em1(IMPC)Mbp>/Rbm10<+>
- Rbm20: Rbm20<em1(IMPC)Mbp>/Rbm20<em1(IMPC)Mbp>
- Rbm25: Rbm25<em1(IMPC)J>/Rbm25<+>
- Rcn1: Rcn1<tm1b(EUCOMM)Hmgu>/Rcn1<tm1b(EUCOMM)Hmgu>
- Reps2: Reps2<em1(IMPC)J>/Y
- Rev3l: Rev3l<tm1b(EUCOMM)Hmgu>/Rev3l<+>
- Rgsc1152: Rgsc1152/Rgsc1152<+>
- Rgsc1371: Rgsc1371/Rgsc1371<+>
- Rgsc1465: Rgsc1465/Rgsc1465<+>
- Rgsc1583: Rgsc1583/Rgsc1583<+>
- Rgsc1809: Rgsc1809/Rgsc1809<+>
- Rgsc258: Rgsc258/Rgsc258<+>
- Rgsc400: Rgsc400/Rgsc400<+>
- Rgsc435: Rgsc435/Rgsc435<+>
- Rgsc975: Rgsc975/Rgsc975<+>
- Rnf157: Rnf157<tm1b(EUCOMM)Wtsi>/Rnf157<tm1b(EUCOMM)Wtsi>
- Rnpepl1: Rnpepl1<em1(IMPC)Mbp>/Rnpepl1<em1(IMPC)Mbp>
- Ror2: Ror2<em1(IMPC)Mbp>/Ror2<+>
- Rpl24: Rpl24<Bst>/Rpl24<+> PMID:10681427
- Rps6ka1: Rps6ka1<em1(IMPC)J>/Rps6ka1<em1(IMPC)J>
- Rps9 (ribosomal protein S9): Rps9<tm1.1Geno>/Rps9<tm1.1Geno> PMID:35235349
- Rrbp1: Rrbp1<em1(IMPC)J>/Rrbp1<em1(IMPC)J>
- Rtn4rl2: Rtn4rl2<em1(IMPC)Mbp>/Rtn4rl2<em1(IMPC)Mbp>
- S100a1: S100a1<em1(IMPC)Mbp>/S100a1<em1(IMPC)Mbp>
- S100a3: S100a3<em1(IMPC)Mbp>/S100a3<em1(IMPC)Mbp>
- Sack1b: Fam83b<em1(IMPC)Mbp>/Fam83b<em1(IMPC)Mbp>
- Sarnp: Sarnp<tm1b(EUCOMM)Hmgu>/Sarnp<+>
- Scamp2: Scamp2<em1(IMPC)J>/Scamp2<em1(IMPC)J>
- Scrn3: Scrn3<em1(IMPC)J>/Scrn3<em1(IMPC)J>
- Selenof: Selenof<tm1Vgla>/Selenof<tm1Vgla> PMID:21768092
- Sema3f: Sema3f<tm1b(EUCOMM)Hmgu>/Sema3f<tm1b(EUCOMM)Hmgu>
- Sema4d: Sema4d<tm1b(EUCOMM)Wtsi>/Sema4d<tm1b(EUCOMM)Wtsi>
- Septin14: Septin14<em1(IMPC)Tcp>/Septin14<em1(IMPC)Tcp>
- Septin2: Septin2<em1(IMPC)Tcp>/Septin2<+>
- Serpinb2 (serine (or cysteine) peptidase inhibitor, clade B, member 2): Serpinb2<tm1b(EUCOMM)Wtsi>/Serpinb2<tm1b(EUCOMM)Wtsi>
- Serping1: Serping1<em1(IMPC)Mbp>/Serping1<em1(IMPC)Mbp>
- Sgo1: Sgo1<tm1a(EUCOMM)Wtsi>/Sgo1<+>
- Sh3pxd2b: Sh3pxd2b<nee>/Sh3pxd2b<nee> PMID:21282566
- Shank1: Shank1<em1(IMPC)Mbp>/Shank1<em1(IMPC)Mbp>
- Shisa7: Shisa7<em1(IMPC)J>/Shisa7<em1(IMPC)J>
- shsn: shsn/shsn
- Sipa1l3: Sipa1l3<Gt(EUCE0020a11)Hmgu>/Sipa1l3<Gt(EUCE0020a11)Hmgu> PMID:26231217
- Six5: Six5<tm1Tap>/Six5<tm1Tap> PMID:10802667; Six5<tm1Rdd>/Six5<tm1Rdd> PMID:10802668; Six5<tm1Rdd>/Six5<+> PMID:10802668; 1 more
- Slc10a1: Slc10a1<em1(IMPC)Mbp>/Slc10a1<em1(IMPC)Mbp>
- Slc17a8: Slc17a8<em1(IMPC)Mbp>/Slc17a8<em1(IMPC)Mbp>
- Slc20a2: Slc20a2<tm1a(EUCOMM)Wtsi>/Slc20a2<tm1a(EUCOMM)Wtsi>; Slc20a2<tm1b(EUCOMM)Wtsi>/Slc20a2<tm1b(EUCOMM)Wtsi>
- Slc2a5: Slc2a5<tm1b(EUCOMM)Wtsi>/Slc2a5<tm1b(EUCOMM)Wtsi>
- Slc30a4 (solute carrier family 30 (zinc transporter), member 4): Slc30a4<lm>/Slc30a4<lm> PMID:6512240
- Slc37a2: Slc37a2<em1(IMPC)Mbp>/Slc37a2<em1(IMPC)Mbp>
- Slc38a12: Tmem104<tm1.1(KOMP)Vlcg>/Tmem104<tm1.1(KOMP)Vlcg>
- Slc44a3 (solute carrier family 44, member 3): Slc44a3<tm1b(EUCOMM)Wtsi>/Slc44a3<tm1b(EUCOMM)Wtsi>
- Slfn14: Slfn14<em1(IMPC)Tcp>/Slfn14<em1(IMPC)Tcp>
- Slit2: Slit2<em1(IMPC)Mbp>/Slit2<+>
- smsz: smsz/smsz
- Snd1: Snd1<em1(IMPC)Tcp>/Snd1<+>
- Sord: Sord<C57BL/Lia>/Sord<C57BL/Lia> PMID:18760274
- Sowaha (sosondowah ankyrin repeat domain family member A): Sowaha<em1(IMPC)Mbp>/Sowaha<em1(IMPC)Mbp>
- Sparc: Sparc<tm1a(EUCOMM)Wtsi>/Sparc<tm1a(EUCOMM)Wtsi>
- Spata24: Spata24<tm1b(EUCOMM)Wtsi>/Spata24<tm1b(EUCOMM)Wtsi>
- Sphk1: Sphk1<em1(IMPC)Mbp>/Sphk1<em1(IMPC)Mbp>
- Spns2: Spns2<tm1a(KOMP)Wtsi>/Spns2<tm1a(KOMP)Wtsi> PMID:24652767
- Spred2: Spred2<em1(IMPC)Mbp>/Spred2<em1(IMPC)Mbp>
- Sprtn: Sprtn<tm1Yjm>/Sprtn<tm1Yjm> PMID:25501849
- Spryd3: Spryd3<tm1b(EUCOMM)Hmgu>/Spryd3<tm1b(EUCOMM)Hmgu>
- Sptan1: Sptan1<em1(IMPC)Mbp>/Sptan1<+>
- Sptlc3: Sptlc3<em1(IMPC)Hmgu>/Sptlc3<em1(IMPC)Hmgu>
- Spz1: Spz1<em1(IMPC)Mbp>/Spz1<em1(IMPC)Mbp>
- Srebf2: Srebf2<lop13>/Srebf2<lop13> PMID:21858719; Srebf2<Gt(YTA054)Byg>/Srebf2<lop13> PMID:21858719
- Srr (serine racemase): Srr<em1(IMPC)Mbp>/Srr<em1(IMPC)Mbp>
- Ssr1: Ssr1<em1(IMPC)Mbp>/Ssr1<+>
- St6galnac3 (ST6 (alpha-N-acetyl-neuraminyl-2,3-beta-galactosyl-1,3)-N-acetylgalactosaminide alpha-2,6-sialyltransferase 3): St6galnac3<em1(IMPC)J>/St6galnac3<em1(IMPC)J>
- St8sia6: St8sia6<em1(IMPC)Mbp>/St8sia6<em1(IMPC)Mbp>
- Stat4: Stat4<em1(IMPC)Mbp>/Stat4<em1(IMPC)Mbp>
- Stim1: Stim1<em1(IMPC)Mbp>/Stim1<+>
- Stim2: Stim2<tm1.1(KOMP)Vlcg>/Stim2<+>
- Stx2: Stx2<tm1b(EUCOMM)Wtsi>/Stx2<tm1b(EUCOMM)Wtsi>
- T: lr/lr
- Taar3: Taar3<em1(IMPC)Mbp>/Taar3<em1(IMPC)Mbp>
- Taar8b: Taar8b<em1(IMPC)Mbp>/Taar8b<em1(IMPC)Mbp>
- Taar8c: Taar8c<em1(IMPC)Mbp>/Taar8c<em1(IMPC)Mbp>
- Tafa1 (TAFA chemokine like family member 1): Tafa1<tm1.1(KOMP)Vlcg>/Tafa1<tm1.1(KOMP)Vlcg>
- Taok1: Taok1<em1(IMPC)Tcp>/Taok1<+>
- Tbc1d20: Tbc1d20<bs>/Tbc1d20<bs> PMID:3955134; Tbc1d20<bs>/Tbc1d20<bs> PMID:24239381
- Tbc1d8: Tbc1d8<em1(IMPC)J>/Tbc1d8<em1(IMPC)J>
- Tbce: Tbce<tm2b(EUCOMM)Hmgu>/Tbce<+>
- Tcf7: Tcf7<tm1a(EUCOMM)Wtsi>/Tcf7<tm1a(EUCOMM)Wtsi>
- Tcm: Tcm/Tcm PMID:3209064
- Tdrd7: Tdrd7<nmf166>/Tdrd7<nmf166>; Tdrd7<nmf166>/Tdrd7<nmf166> PMID:21436445
- Tgds: Tgds<em1(IMPC)Mbp>/Tgds<+>
- Tgfa: Tgfa<tm1Unc>/Tgfa<tm1Unc> PMID:8477445
- Thbs2: Thbs2<em1(IMPC)Mbp>/Thbs2<em1(IMPC)Mbp>
- Thsd7a: Thsd7a<tm1b(KOMP)Mbp>/Thsd7a<tm1b(KOMP)Mbp>
- Tle3: Tle3<em1(IMPC)Mbp>/Tle3<em1(IMPC)Mbp>
- Tmem145: Tmem145<em1(IMPC)Mbp>/Tmem145<em1(IMPC)Mbp>
- Tmem225: Tmem225<em1(IMPC)Mbp>/Tmem225<em1(IMPC)Mbp>
- Tomm40 (translocase of outer mitochondrial membrane 40): Tomm40<em1(IMPC)J>/Tomm40<+>
- Topors: Topors<em1(IMPC)J>/Topors<em1(IMPC)J>
- Tpk1: Tpk1<em1(IMPC)J>/Tpk1<+>
- Tpm2: Tpm2<em1Eku>/Tpm2<+> PMID:29510160
- Traf7: Traf7<em1(IMPC)Tcp>/Traf7<+>
- Trav1: Trav1<em1(IMPC)J>/Trav1<em1(IMPC)J>
- Trim13: Trim13<em1(IMPC)Tcp>/Trim13<em1(IMPC)Tcp>
- Trmt10a: Trmt10a<tm1a(EUCOMM)Wtsi>/Trmt10a<tm1a(EUCOMM)Wtsi>
- Trmt9b (tRNA methyltransferase 9B): Trmt9b<em1(IMPC)H>/Trmt9b<em1(IMPC)H>
- Trp53inp2 (transformation related protein 53 inducible nuclear protein 2): Trp53inp2<em1(IMPC)Mbp>/Trp53inp2<em1(IMPC)Mbp>
- Tspan32: Tspan32<em1(IMPC)Mbp>/Tspan32<em1(IMPC)Mbp>
- Tulp2 (TUB like protein 2): Tulp2<em1(IMPC)Mbp>/Tulp2<em1(IMPC)Mbp>
- Uap1: Uap1<em1(IMPC)Tcp>/Uap1<+>
- Ubash3a: Ubash3a<tm1b(KOMP)Wtsi>/Ubash3a<tm1b(KOMP)Wtsi>
- Ucp1: Ucp1<tm1b(EUCOMM)Hmgu>/Ucp1<tm1b(EUCOMM)Hmgu>
- Uggt1: Uggt1<em1(IMPC)Mbp>/Uggt1<+>
- Uqcrb: Uqcrb<tm1b(EUCOMM)Wtsi>/Uqcrb<+>
- Usp42: Usp42<tm2a(EUCOMM)Wtsi>/Usp42<tm2a(EUCOMM)Wtsi> PMID:24652767
- Vcpip1: Vcpip1<em1Zlou>/Vcpip1<em1Zlou> PMID:32649882
- Vps13b: Vps13b<em1(IMPC)Tcp>/Vps13b<em1(IMPC)Tcp>; Vps13b<tm1.2Ics>/Vps13b<tm1.2Ics> PMID:32915983
- Vps4a: Vps4a<tm1b(EUCOMM)Hmgu>/Vps4a<+>
- Wars1: Wars1<tm1b(EUCOMM)Hmgu>/Wars1<+>
- Xdh: Xdh<em1(IMPC)Mbp>/Xdh<+>
- Yae1d1: Yae1d1<tm1b(EUCOMM)Hmgu>/Yae1d1<+>
- Yap1: Yap1<tm1.1Hmc>/Yap1<+> PMID:32801350
- Zbtb16: Zbtb16<em1(IMPC)Mbp>/Zbtb16<em1(IMPC)Mbp>
- Zc3h11a (zinc finger CCCH type containing 11A): Zc3h11a<em1(IMPC)Mbp>/Zc3h11a<+>
- Zdhhc14: Zdhhc14<em1(IMPC)Mbp>/Zdhhc14<em1(IMPC)Mbp>
- Zfp182: Zfp182<tm1a(KOMP)Wtsi>/Y
- Zfp334: Zfp334<tm1.1(KOMP)Vlcg>/Zfp334<tm1.1(KOMP)Vlcg>
- Zfp469: Zfp469<em1(IMPC)Mbp>/Zfp469<em1(IMPC)Mbp>
- Zfp92: Zfp92<em1(IMPC)J>/Zfp92<em1(IMPC)J>
- Zscan10: Zscan10<Gt(285B6)1.1Cmhd>/Zscan10<Gt(285B6)1.1Cmhd> PMID:25111779
- Zscan5b: Zscan5b<em1(IMPC)J>/Zscan5b<em1(IMPC)J>
- Zswim6: Zswim6<em1(IMPC)J>/Zswim6<+>

Further genes annotated to more specific terms (25):
Rab18, Asc1, Nrcam, Cryba1, Zic3, Cryba2, Crygb, Gje1, pcat, Tim, Lctl, Rgn, Pcs1, Cryga, Ggta1, Asc2, Acc, Cat5, Ercc2, Ehd1, Trpm3, fsq, Loxl1, Dmd, Lss

Phenotype: cataract
complete or partial opacity of the lens
Identifier: MP:0001304
Synonyms: cataracts; cataracts/ lens opacity; lens opacity
Parent terms: is a abnormal lens morphology
Child terms with annotated genes: subcapsular cataract (10); nuclear cataract (24); cortical cataract (9); polar cataract (13); lamellar cataract (1); total cataract (18); immature cataract (1); mature cataract (3); developmental cataract (18)
